Organism: Homo sapiens
Source: DisGeNET, all sources
Class: Disease or Syndrome

Score below 0.1, mostly text-mined (10):
IL1B, CXCL8, CEL, IL1A, IL1RN, MMP9, TLR2, TLR4, SLC27A5, PARP9

Disease: Protracted bronchitis caused by bacterium
UMLS: C4543758
